Organism: Homo sapiens
Source: ChEA3 tissue library, retina
Content: genes co-expressed with the factor in samples of this tissue

Co-expressed genes (300):
OR11H2, TRBV9, DEFB112, RP11-405F3.2, CEACAM21, RP5-964H19.4, TRAV15, ELK1P1, RP11-557C9.3, MAPRE1P3, SS18L2P2, MTCYBP8, SRRM1P2, RP11-568J23.7, RP11-758I14.2, LINC03052, OR4R2P, HAUS4P1, RPSAP62, IGHD3-16, RAB9BP1, RP11-178C3.7, GPM6BP3, RP11-95P2.4, CSTP2,
IGHV1OR15-9, CTD-2282P23.1, MTND1P33, IGKJ3, RP11-191A15.4, HMGB3P5, RP11-341A22.1, RP11-486M3.2, VN1R66P, RP11-192C21.3, RP11-483E23.7, DPH3P2, FKBP4P8, OR10H1, RP3-455H14.1, ADAM20P3, VN1R7P, FKBP4P2, CYP2A7P1, KRTAP4-5, CTC-457E21.5, IGHV3-63, RP11-459O16.7, OR5G1P, OR7E5P,
IGLV10-67, RP11-395A23.1, RP11-132M7.2, SLC20A1P1, CTD-2314B22.2, RP11-1036E20.7, OR5BN2P, RP11-152F13.10, ADAM6, OR10X1, TXNP7, RP11-750I4.2, MTND3P5, AC106883.1, AP000351.13, RP11-294L11.1, OR51A2, OR4K5, AL662852.1, AL929561.1, BX248413.1, CR388407.1, CR547123.1, CR933783.1, RP11-101K23.1,
RP11-10L12.1, UBE2V1P11, TAAR9, RP11-483E23.9, IGKV1D-33, PRKACG, OR2Q1P, GS1-600G8.4, OR5D14, HDGFL1, ARL2BPP7, RP11-298E10.1, RP11-388E23.4, RP11-453N3.7, RP5-937E21.1, CTD-2117L12.3, OR8H2, OR4A46P, RP11-697E23.1, TRMT112P1, IGLL4P, RP1-43O17.1, REXO1L8P, RP11-560A7.1, RP3-455E7.1,
RP11-72M10.2, IGKV1OR2-2, AP000361.2, SLC9A3P2, OR7E46P, SNRPGP6, OR5F2P, OR10J1, MTCO2P20, RP11-169K19.1, RP11-417L14.1, ERVW-2, TPSD1, MTND3P17, OR4C15, TAAR2, TTC24, RP11-340M11.1, RP11-472E5.3, RP11-259P15.1, RP11-471G13.2, RPEP2, RP11-32B5.2, GAPDHP53, AC013269.5,
SDHCP1, NPM1P11, BNIP3P35, API5P2, MRPL50P2, RP1-215K18.4, MIPEPP2, B3GNT2P1, IGLV2-33, RP11-613F22.7, SNRPGP11, RP11-56P9.4, AC007969.4, POM121L8P, HNRNPA1P65, AC016561.1, MTND6P12, AWAT1, SOFU1, FRG2IP, RP11-212J19.1, RP11-576N17.4, HSPE1P14, PDE4DIPP1, RP4-742C19.12,
OR5H8, FABP12P1, BNIP3P32, AC008850.3, AP000593.6, RP3-428A13.1, RP4-633H17.2, BNIP3P41, SP7, OR4F5, OR2S1P, RP11-558F24.2, RP3-359N14.1, MARK2P11, RP11-104C4.2, GAPDHP15, RP11-393B14.2, RP11-314A15.2, RP11-216M21.4, GAPDHP27, AC019097.7, RP11-293B7.1, RP11-435I3.1, CTD-2319I12.9, TSKS,
CHRNA9, SYNE4, ACTBP1, HMGB3P17, RP11-386M24.1, KLF3P2, KRTAP13-1, OR10H5, MRPS15P1, RP11-397G17.1, OR10D3, OR8U1, Z95114.7, RP11-955H22.2, ADGRE3, ABCD1P3, OR4A41P, CTD-2353N24.1, IGKV1D-32, RP13-644M16.3, TSPY5P, RP11-149F8.4, FSHB, OR7E105P, OR4X1,
C19orf84, GPBAR1, VN1R4, GATA1, OR13F1, OR10P1, RPA2P2, ARL2BPP6, RP11-548K12.12, SNRPGP12, DUX4L45, REG3G, CLDN25, AKR1C6P, RPS27P5, IGKV5-2, RNGTTP1, EEF1GP6, POLR3GP2, NTF6A, ASTL, HSD3BP1, TRIM64, RP11-88E18.1, HNRNPA1P71,
OR10G1P, IGKV1OR22-1, IGBP1P5, USP24P1, HMGB3P27, PRAMEF32P, MYO5BP1, OR5D18, RP11-477J21.2, MTND4LP22, GOLGA6L17P, RP3-358H7.1, KRT25, RPL31P33, DDX6P1, RP1-241P17.7, NF1P6, OR51A4, DUSP5P2, MTND4P31, RPSAP34, RP5-836E8.1, RP11-322L17.1, BPIFB3, RP11-490D19.8,
RP13-278H16.2, AC097499.2, CDX2, MMP13, CTB-152G17.4, CCNB1IP1P3, SPDYC, RP13-210D15.8, MTND2P14, AC005094.2, MAGEB18, RP11-812E19.13, MRRFP1, PRR9, CTD-2049O17.1, RP11-266I3.7, RP11-365P13.6, C11orf21, HSPD1P2, SOCS5P2, LARP7P4, RP11-566K19.5, SSX4, SSX4B, AKR1B1P6,
GJA10, CTD-2561J22.1, NF1P10, RP11-568G20.2, AC007238.1, CYLC1, MTCO3P22, PRAMEF20, IGLVIV-66-1, SPACA5, RP1-102E24.6, RP11-1072N2.2, CTD-2160D9.1, RP11-547M24.1, OR6P1, RP13-157F18.2, SLC2AXP1, CCL19, PCMTD1P1, TNFSF8, FTLP10, IGKV1D-37, AC136616.1, OR4A11P, KRTAP19-4

Transcription factor: SOHLH1 (spermatogenesis and oogenesis specific basic helix-loop-helix 1)
